GO term: CHRAC
Organism: Drosophila melanogaster
Source: Gene Ontology annotations
Aspect: cellular component
Evidence codes: IBA biological aspect of ancestor; IDA direct assay; IPI physical interaction; NAS non-traceable author statement; TAS traceable author statement
An ISWI complex that contains an ATPase subunit of the ISWI family (SNF2H in mammals, Isw2 in S. cerevisiae), an ACF1 homolog, and additional small histone fold subunits (generally two of these, but Xenopus has only one and some additional non-conserved subunits). CHRAC plays roles in the regulation of RNA polymerase II transcription and in DNA replication and repair.
Identifier: GO:0008623
Synonyms: chromatin accessibility complex
Parent terms: is a ISWI-type complex

Genes annotated directly (4):
- Chrac-14 (Chromatin accessibility complex 14kD protein): part of, IDA PMID:10856248; IDA PMID:11447119; IPI PMID:11447119; IBA
- Chrac-16 (Chromatin accessibility complex 16kD protein): part of, IDA PMID:10856248; IDA PMID:11447119; IPI PMID:11447119; IBA
- Iswi (Imitation SWI): part of, IPI PMID:11447119; TAS PMID:12502740; NAS PMID:14635254; IDA PMID:9252192
- Acf (ATP-dependent chromatin assembly factor large subunit): part of, IPI PMID:11447119; IBA
